positive regulation of endosome to plasma membrane protein transport
Macaca mulatta, Gene Ontology annotations

Any process that activates or increases the frequency, rate or extent of endosome to plasma membrane protein transport.

Identifier: GO:1905751
Synonyms: up regulation of endosome to plasma membrane protein transport; up-regulation of endosome to plasma membrane protein transport; upregulation of endosome to plasma membrane protein transport
Parent terms: is a positive regulation of intracellular protein transport; is a positive regulation of protein localization to plasma membrane; is a regulation of endosome to plasma membrane protein transport; is a positive regulation of endocytic recycling
Regulates: positively regulates endosome to plasma membrane protein transport
Aspect: biological process
Evidence codes: IEA electronic annotation

Genes annotated directly (1):
- AKAP5 (A-kinase anchoring protein 5): involved in, IEA
